Gene set: cholesterol homeostasis (GO:0042632)
Species: Drosophila melanogaster
Database: FlyEnrichr library GO Biological Process GeneRIF Predicted zscore
Set type: genes predicted for the term from their co-expression with genes already linked to it

Genes (26):
Ae2 aPKC babo cg ctp Cyp6g2 DIP2 disp dock Fak Fcp1 GlcT GstE14 Hcs hep Hip14 Hs2st Hs6st Mkk4 ouib Pc phtm Plc21C spok Start1
wdb
